Organism: Mus musculus
Source: miEAA, miRBase Seed family mature

microRNAs (1):
- mmu-miR-6939-5p

microRNA set: AGGCAGC
